Set: PMC9263144-41467 2022 31611 MOESM4 ESM.xlsx-Down-regulated genes-Supplementary Data 1 Differentially Expressed Genes In TKO At PP Stage
Species: Homo sapiens
Database: Enrichr library Rummagene signatures
Study: PMC9263144
Set type: gene sets mined from supplementary tables of open-access papers
Resource: https://rummagene.com/

Labelled down (862):
NEUROG3, AMER3, NKX6-2, LOX, ADCY5, PLAUR, HLA-DQA2, OIT3, GGTLC2, DLK1, ELL2, MEP1A, UGT2B7, CD93, IHH, CFAP77, CFB, UGT2B11, S100A16, PLG, DPP6, CLDN5, GFOD1, RDM1, ACTN3,
TMCC3, ODAD1, OR51E1, SPEF1, HNF4A, NDRG1, VIM, S100A13, TNFRSF9, STAT6, SCGN, TMEM82, PKP3, CLMN, PTH2R, ARHGEF3, GUCY2C, NWD2, OPRD1, SUSD2, GABBR2, ATP6V0D2, TFPI2, HPCA, TUNAR,
KCTD12, CD109, TPCN1, FYB2, EXOC3L4, RNASE1, CPA2, PPP1R16B, SLIT3, FAM20A, HOGA1, MMRN2, RGS5, CCDC141, ADGRF5, CELF3, VWA7, TCEAL7, GRIA2, TMEM51, DOCK5, PTCHD4, MASP1, ACTC1, HEYL,
SP140, CLXN, INMT, APLNR, FSIP2, SPAG17, CADM2, LGR6, UGT2B17, KCNA5, SLC7A14, ZNF474, ECM2, EHD2, RASD1, AHSG, DPEP1, PRUNE2, RAB26, CALCOCO2, AKR1C2, KCNK12, SLC30A10, CPA1, SLC22A7,
FRY, STEAP1, L1CAM, TNFRSF10A, ANXA13, FMO1, APOC3, TAMALIN, NPC1L1, ERLN, TM4SF1, ZBBX, LGALS2, HSPA4L, ZG16, GCG, PIK3AP1, TNFRSF10B, GJA5, SP140L, WNT11, CD248, GALR1, KCNH6, HSPA12A,
HPR, TFF2, TOR4A, ETS1, KLK6, F2RL1, HERPUD1, LRRTM1, HBE1, AKR1C4, METRN, KDR, NCALD, LRRK2, CALB1, PITX2, IGFN1, LAP3, GIMAP4, CHGB, VRTN, UGT2B15, CARD11, UGT2B10, ASS1,
FGB, SERPINB5, SOX9, TEX11, CHGA, RASGRP3, COL16A1, TPPP3, CEBPA, GLUD2, MUC15, PRND, ITIH1, CNGA3, TTYH1, SERPINA1, GRK5, ARC, PLVAP, GGT2P, MXRA8, POMC, MRO, CAMK2A, ELAVL4,
FBLN2, C1QL1, TG, AKR1D1, MLF1, IL10RA, DISP2, FGF18, PLK2, DPP4, GSTM5, GABRB3, CDH22, ST18, LDB2, TNFRSF10C, LGALS3, RNF152, ACOX2, FEV, CORIN, TFPI, AKR1C1, TRPM2, ETV4,
SYNPO, CHL1, CLDN19, ADRA2A, TMEM229A, STXBP1, LHFPL3, GPD1, AMIGO2, MYT1, LRRC10B, CGNL1, TMBIM1, SERPINA7, GGTLC3, MBL2, TXNIP, TMEM171, LYSMD2, FAM163A, SLC19A3, LRRC61, SCG2, PLAAT5, AK4P3,
TMEM132D, ESAM, DGAT2, TDO2, ADGRD1, SLC9B2, PRSS12, PHETA2, IGSF1, MFAP4, EFHB, ESM1, KCNK3, NMUR1, UGT2B28, TNFRSF10D, SIAE, PAX6, PKHD1L1, LPAR6, RBP4, MFNG, KL, FMOD, CLU,
AGT, NKX2-2, GAL, SOAT2, SLC51A, GSTA2, HPGD, ZNF385B, DSEL, GCNT4, PHYHIP, SULT1A2, NEURL1, TMC3, RAP1GAP2, CXCR4, ST3GAL1, CTHRC1, HKDC1, CFAP100, TOGARAM2, UNC5A, ALPK2, GLUD1, INS,
KCNN3, KCNB2, CUBN, RGS3, SLC2A5, PECAM1, RGS9, KIF26B, CCL2, ENC1, HNMT, MAP3K19, CNN1, SLC38A3, SMOC1, AK5, DNAH1, ANKS4B, PLAT, PYROXD2, CDC42EP1, KITLG, SMIM5, CTSF, ANXA1,
KLB, TUBA4A, UGT2B4, KCNA6, G0S2, ASCL1, TMPRSS3, LGI4, NOTCH4, DRC11, DEPP1, SLC16A12, PTPRN2, GHRH, LUM, PDX1, SHANK3, MAOB, STARD13, TM4SF4, CNTNAP4, PHLDA1, SPTBN4, PCDHB16, DUSP6,
PPP1R14C, DRC7, ANGPT1, OTOG, PLXNA2, LMO2, CPEB2, ENPP2, SLC27A6, CACNA2D1, VWA1, EGFR, CAMKV, DOK6, ADGRG1, ABO, BEX2, IQSEC3, NPHS1, ELOVL2, SLC5A9, TMEM141, NPPB, SLC44A4, GCK,
PAH, CRYBA2, RNF128, SELENOP, HAVCR1, NID2, SLC13A5, FAM222A, NTNG2, ANXA6, ERP27, PCP4L1, PTPN18, SPAG4, R3HDML, EPS8L3, MAT1A, ACACB, BCL6B, INSM1, CELA3B, LIPG, S100A6, RFTN2, C1S,
SEMA3G, PDZK1P1, EHHADH, TNFSF4, ELFN2, RAMP1, GLDC, PFKP, KCNIP1, PAX4, CD74, ERN2, ABCA8, NEGR1, MPP1, BAIAP2L2, LZTS1, CLPS, MUC16, CDKN1C, FTCD, IL1R1, SULT2A1, DPYS, OCA2,
BHLHE40, SCN8A, TF, CFAP221, FAM81B, MUC3B, MYL3, ALB, SPATA18, SPAG6, TTLL6, PCED1B, CD68, NLRP2, PHYHIPL, CD82, IGFBPL1, CDKN1A, FGFR3, CFTR, COL9A1, HMOX1, CHST13, SYP, PTPRZ1,
NPTX1, PTPRN, FOXD1, SMIM24, SULT1A3, ATCAY, SPRY4, DCC, ALDH1A1, GPBAR1, GABRP, MUC4, GJB1, PRKCE, A2M, KRT23, BGN, TCN2, RUNDC3A, ARHGAP28, MYPN, DDC, HP, ROR1, AMN,
UNC93A, PLCB2, AIF1, GGT1, CACNA1A, TICAM1, FREM1, WNK4, SERPIND1, ADGRA1, AGTR1, MUC3A, CHST8, KCNJ2, CPEB1, CDH5, DOK4, COL28A1, GRAMD2A, IGFBP1, PIK3R5, SPHK1, PGF, RIMBP2, HAPLN1,
URAD, CAPN13, TCEA3, PNMA3, GSDMD, FGG, LRRC55, KIF19, KIRREL2, SACK1F, AK7, IFFO2, ETV5, GJA4, KCNJ16, GDPD5, SI, ANO9, STOM, HLA-DQA1, RNASEL, GAD2, F7, ADAMTS14, SLC26A7,
AGMAT, AEN, MEF2C, RHOH, PDGFA, CDK5R2, PCDHGA8, CPLX2, NAV3, CLDN18, EFHC2, LAMB3, KNG1, TRIM6, SLC2A14, RHOJ, TMEM144, GABRA2, RGS6, SGK1, AK4, F3, APOA1, TGM2, HSD17B2,
NFASC, ODAD2, VIL1, UGT8, ASGR2, ADAMTS2, UBXN10, NLGN1, DIPK2B, SYT7, CALB2, RBMS3, CREB3L3, CAMK2B, NNAT, CERKL, CFI, MPZ, TMOD2, SLC17A9, BEX1, ERICH3, ARMC3, UNC80, HEY2,
F5, TTN, PLD1, SULT1A1, ABCC6, SLC14A2, SPP1, UNC13A, NETO1, MEST, A1CF, SDSL, SGCD, FBXL16, DNAH12, ATP2B2, SLC2A3, ANKRD65, DLEC1, LTBR, MAP1LC3A, ACAN, RTL1, ID2, CRACDL,
CD34, SMLR1, CAMK2N1, HYDIN, TAFA4, MPP7, DRC4, NKX6-1, MAFK, PPP1R3C, S100A14, SP8, FGA, B3GALNT1, AMDHD1, PHF24, USH1C, GSTM1, IRX1, BTBD19, RAB36, MSR1, KCNK10, PCSK5, DUSP5,
TMEM196, S100A4, PROCR, SERPINF2, P2RX1, MGAM, POU2F2, MYO7A, HECW2, DCX, HNF1A, ACOT2, APOB, ABCA4, SCARB1, MIMS2, PDE2A, DYNLT5, GRIK3, SLCO1A2, SLC4A4, CDKN3, ADCY2, PCDHGA10, CBLC,
FFAR2, STAT4, LRRC32, SULT1E1, BCOR, SCG3, NHERF1, GLS, SP110, HEY1, INPP5D, NQO1, FLRT3, H2BC13, FABP7, SSTR2, ABCA12, SLA, PPP1R1A, DNAJC12, CLCN4, TGFBI, TSPAN7, ARRDC4, HABP2,
APOC1, KRT15, GIPC2, NHERF4, CCDC170, CTSO, ERG, STEAP1B, KANK4, SERPINI2, CFAP45, IGFBP3, EPAS1, ST8SIA5, CSGALNACT1, CFAP47, RSPO3, FAM221A, GNG11, STAR, STMN2, GPR142, KCNK16, FAM162B, LAPTM5,
VSTM2L, PARM1, LRATD1, SOX18, DNAH11, ACVRL1, APOA4, ADGRG7, COL6A3, SLC38A5, JAG1, CXCL14, PRDM16, KYNU, CCDC60, FBXO32, PLIN2, SLC22A6, SH3TC2, LMO3, PCDH15, TAL1, BCAT1, RYR1, SERPINA3,
SVOP, PWWP3B, ENTPD3, CAPN12, AQP1, AKR1C3, ALDOC, PRLR, CCK, KCND3, FABP1, TTLL10, APOM, ACOT1, SOX10, RASSF6, SLC7A7, RAC2, SLC15A3, RIBC2, STAT1, F2, TRPV2, AFP, TRIM14,
AVPR1A, MAP7D2, ZEB2, AMHR2, FAM124B, ICAM1, PCDHGB4, GSTA3, BAALC, GLIS3, CD300A, HSPA1A, PAMR1, SCG5, SLCO2B1, TMEM184A, SLC16A10, SV2B, FAM50B, PID1, EBF2, ANPEP, AFAP1L1, GSTA5, CAPSL,
MORN3, MCAM, PSD, LIPC, JCAD, PRKAR1B, PLA2G12B, GDF6, DRC1, COL1A2, SLC39A5, GLYCTK, TTR, CHST1, LGI2, PTF1A, F10, C7, NPR3, NLRP7, HEPACAM2, ABCA6, ARSI, ADAMTSL3, GDPD2,
PCDHB15, THSD4, PDZK1, TSPAN1, TMEM132B, PODXL, PTGDR2, SERPINC1, HAP1, ARHGAP6, DAW1, SRY, LCP1, SLC5A12, SLC18A1, RGN, PRODH2, SSTR1, COL5A2, SOX3, TFCP2L1, ABCG2, NT5E, SH3TC1, LGSN,
CALY, LEFTY1, ADAMTS19, CFAP52, THEM6, GATM, APOA2, DKK2, INKA2, EPHX2, A4GALT, DIO1, FAM151A, REEP6, CADPS, PKDCC, CFAP276, AQP3, SST, MAP6, CELA3A, GSTA1, GGTLC1, SOX17, ARHGAP9,
SULT1A4, DUSP9, ACP5, CDC42EP4, TSPYL5, PROC, OLFM3, KLF11, NFE2, TNFRSF1B, SYT4, ADGRL4, MPV17L, MGST2, COL3A1, GGT3P, CCDC198, NEUROD1, SLC7A4, GAMT, NES, MGAM2, FRMD6, AMBP, SELENBP1,
MAPK13, BTBD17, SPIB, CIBAR2, DOCK8, PIK3CG, TEKT1, CPN1, ST6GALNAC5, SYNPR, TSGA10IP, LTB
